Organism: Homo sapiens
Source: Enrichr library Rummagene signatures
Set type: gene sets mined from supplementary tables of open-access papers
Resource: https://rummagene.com/

Labelled up (165):
CD14, DUSP1, BACH1, KLF5, HBEGF, FKBP5, H4C1, ASNS, HBD, MRC1, BIRC3, PDK4, CCL20, EPHA2, INHBB, SYNM, BRD2, HERPUD1, PLXNA2, H4C6, DKK1, PIM1, CSF1, FGA, CLDN1,
THBD, H4C13, SOCS3, PF4V1, KRT17, NPPC, PHLDA1, FOS, BAG3, TFPI2, EDN1, NR4A1, SLC20A1, PFKFB3, CXCL10, H4C4, HBB, HSP90AA4P, HK2, BCO1, DNAJB9, IL1R2, JUNB, RGS16, GAL,
UGCG, NFKBIA, S100A10, PENK, TXNRD1, APOB, H4C16, HSPB1, HMOX1, GADD45B, MAP3K8, FBLIM1, CSF3, PTHLH, CARS1, H4C15, GDF15, MCAM, CCN1, EGR1, RGS2, CX3CR1, PMAIP1, HSPA5, SPHK1,
FZD2, H4C9, NPY, UGT8, CXCL1, H4C5, SDS, ELF3, BTG2, SERPINH1, H4C2, GPRC5A, CITED2, VGF, PTX3, TIMP1, DUSP6, ICAM1, VIM, GADD45A, H4C8, H4C12, SERPINE1, ADM, ZFP36,
LAMC2, CEBPB, FGL2, PTPN1, CTF1, ARL4A, H4C11, PER1, IGFBP1, NOCT, TGM1, RHOB, LDLR, CDH3, ATF4, DDIT3, F3, LAIR2, NR1D1, FOSL1, CDKN1A, JUN, SPRY2, TP53INP1, PF4,
SLC1A5, SERTAD1, FKBP4, TSC22D3, PLAUR, TGFB2, CXCL2, EMP1, PPP1R15A, BAMBI, UPP1, EBI3, TNFSF10, LMNA, MAP3K6, ETS2, CCN2, LOX, CBLB, HSP90AA1, RUNX1, DLL1, STEAP4, CLU, DIO3,
KLF4, HMX2, LAIR1, ARHGAP26, SAT1, TMOD1, ENC1, ANGPTL4, EGR2, IL6, IL1R1, B4GALT5, H4C14, CXCL3, H4C3

Set: PMC4430309-pone.0126622.s006.xlsx-TF-Dex-3H-UP Genes
Study: PMC4430309
